regulation of mitotic cytokinesis
Dictyostelium discoideum, Gene Ontology annotations

Any process that modulates the frequency, rate or extent of mitotic cytokinesis.

Identifier: GO:1902412
Synonyms: regulation of cytokinesis after mitosis
Parent terms: is a regulation of cytokinesis
Regulates: regulates mitotic cytokinesis
Child terms with annotated genes: regulation of mitotic cytokinetic process (1); positive regulation of mitotic cytokinesis (1)
Aspect: biological process
Evidence codes: IMP mutant phenotype

Genes annotated directly (2):
- rac1B (Rho GTPase): involved in, IMP PMID:10962483
- rac1A (Rho GTPase): involved in, IMP PMID:11447112

Further genes annotated to more specific terms (1):
svkA
